Gene list: Superoxide Metabolic Process (GO:0006801)
Species: Homo sapiens
Database: Enrichr library GO Biological Process 2026
Set type: genes annotated to a Gene Ontology biological process
Resource: http://www.geneontology.org/

Genes (38):
PRDX2 SOD2 APOA4 DUOX1 RAC2 PRG3 NRROS ALOX12 TAFA4 CCS CYBA PREX1 NCF4 PARK7 CYBB NOXO1 NOS2 CYGB SH3PXD2A DUOX2 NOX5 ATP7A NCF1 NCF2 SOD1
SH3PXD2B NOXA1 NOS3 RAC1 NOX3 SOD3 PRDX1 MT3 NQO1 NOX1 MB CYB5R4 NOX4
